# Mef2b (myocyte enhancer factor 2B)

Organism: Mus musculus
Source: DoRothEA
Confidence scale: A (highest, curated) to E (lowest, predicted from motifs or co-expression)

Confidence C, positive mode of regulation (37):
Macf1, Ltbp1, Nfx1, Tcf3, St6gal1, Pik3ap1, Hdac9, Ripor2, Syne1, Tnks, E2f5, Zfp608, Tada3, Dgkd, Rasgrp3, Nr4a1, Evi2b, Slc2a5, Gnas, Gpatch2l, Klf6, Rapgef5, Hdac5, Klf2, Zfp395,
Crmp1, Nup210, Usp2, Tbl1xr1, Arhgef7, Blk, Rp1, Tox2, Kcnh8, Nell2, Mef2a, Evi2
